Organism: Arabidopsis thaliana
Source: Gene Ontology annotations
Aspect: biological process
Evidence codes: IDA direct assay

Genes annotated directly (1):
- AT4G04340 (ERD (early-responsive to dehydration stress) family protein): involved in, IDA PMID:25162526

GO term: regulation of calcium ion import
Any process that modulates the rate, frequency, or extent of the directed movement of calcium ions into a cell or organelle.
Identifier: GO:0090279
Parent terms: is a regulation of calcium ion transport
Regulates: regulates calcium ion import
